# positive regulation of fibroblast growth factor production

Organism: Mus musculus
Source: Gene Ontology annotations
Aspect: biological process
Evidence codes: IEA electronic annotation; IGI genetic interaction; ISO sequence orthology

Any process that increases the rate, frequency or extent of the appearance of a fibroblast growth factor due to biosynthesis or secretion following a cellular stimulus, resulting in an increase in its intracellular or extracellular levels.

Genes annotated directly (6):
- Aif1 (allograft inflammatory factor 1): involved in, IEA; ISO
- Ccm2l (cerebral cavernous malformation 2-like): acts upstream of or within, IGI with Heg1 (occurs in endocardial lining; positively regulates fibroblast growth factor production; has input Fgf12) PMID:22898778; IGI with Heg1 (occurs in endocardial lining; positively regulates fibroblast growth factor production; has input Fgf16) PMID:22898778
- Heg1 (heart development protein with EGF-like domains 1): acts upstream of or within, IGI with Ccm2l (occurs in endocardial lining; positively regulates fibroblast growth factor production; has input Fgf12) PMID:22898778; IGI with Ccm2l (occurs in endocardial lining; positively regulates fibroblast growth factor production; has input Fgf16) PMID:22898778
- Ptgs2 (prostaglandin-endoperoxide synthase 2): involved in, ISO
- Rock2 (Rho-associated coiled-coil containing protein kinase 2): involved in, ISO
- Stat5b (signal transducer and activator of transcription 5B): involved in, ISO

Identifier: GO:0090271
Parent terms: is a positive regulation of cytokine production; is a regulation of fibroblast growth factor production
Regulates: positively regulates fibroblast growth factor production
